Organism: Homo sapiens
Source: GTRD 20.06 (part 2 of 5)
Method: at least one ChIP-seq meta-cluster of the factor in the promoter, -1000 to +100 bp from the transcription start site

Bound genes, continued:
TXNRD1, E2F7, TIA1, PSTK, LCT, PDLIM5, HNRNPK, EIF2B3, CHD2, ITGB8, AC079834.2, ZMYM4, ENSG00000253893, SRCAP, ENSG00000258325, LINC01145, UBE2E2-DT, VARS2, IFNGR1, ENSG00000258556, TIMM10, ENSG00000278451, SGTA, NECAP2, KIF27,
GGH, ENSG00000243538, TMEM59, SGSM3, MYO1B, SDHAP1, INPP5F, AP000347.2, AC078883.2, TRPM8, N4BP2, CCNC, ENSG00000283635, BRMS1L, TMSB15B, PROZ, C2orf92, ENSG00000272645, PSMA7, DOK1, SEC63, NUDT6, AJUBA, AL157392.4, FBXO34,
CROCCP2, ENSG00000139323, LOC124900265, PIGO, ACTMAP, MIA3, ENSG00000232098, CCDC191, COL2A1, MCM7, MIR548AW, C1QB, ENSG00000217041, CPS1, ABCF1, ZKSCAN1, ENSG00000251131, COL27A1, ENTPD6, ENSG00000250613, PPP2R5E, UBP1, MRPL57P1, AP3D1, LOC105372524,
SH3BP5, PRKAG2, SPPL2B, TLE2, CYRIA, MED7, ACLY, RPS6KC1, FAM168A, ENSG00000245322, TMEM161B, RNA5SP158, PRSS23, PPM1G, DSTYK, SLC35H1, SNX25, TATDN2, AC103952.1, CHN1, MAD2L1, WWTR1, TYW3, BCL7B, CSRP1-AS1,
ENSG00000271853, PODXL, JAGN1, SLX4, H2BC18, HDLBP, TES, PLEKHH1, AC137590.2, PRKAR2A-AS1, LOC100506474, ADGRL1, YPEL5, ZNF385B, PPP1R14C, LRRC8A, ENSG00000226912, NF2, BORCS5, ENSG00000232117, NOLC1, CENATAC, RAB1B, IGF2, PSMC4,
ZNF558, NEK10, AC009163.6, SAMM50, MARF1, BTBD7, OSTF1, FBXO24, PDE8A, RAD51B, KDF1, XPOT, LINC00540, LINC01623, TSPAN31, CSMD3, MYB, CD164, PIF1, LOC105372441, CTDSP1, RPUSD4, RGS17, SERPINB2, PLA2G4E-AS1,
GPATCH8, FCHSD2, ENSG00000260081, UBE2T, ENSG00000279767, LINC01140, NRBF2, CZIB-DT, MRPS5, ICA1, F2RL3, LAMA3, PHPT1, CIC, MAPKAPK3, ENSG00000261884, HSPH1, COL1A1, C5AR1, PDAP1, NEPRO-AS1, RUSF1-DT, SLC25A36, HINT1, RCCD1,
FGF8, ENSG00000259686, AC115102.1, MRPS24, AL122125.1, ZBED8L, HYMAI, SETD5, PFDN5, ITPRID2, RANBP9, NDUFAF2, DGKD, GOLM1, GHITM, MT-TS2, ALKBH6, PPP1R13L, BZW2, F2R, MCTS2, GSTM3, FLVCR1-DT, GLI1, UCP2,
PPP1R14A, OR2W5P, MYBPHL, ENSG00000223935, NINL, ZNF571, ZDHHC9, RABAC1, KDM2B, P2RX7, IBTK, USP11, CNGA3, PWWP3A, HELZ, SERINC1, STRIP2, AC233266.2, ERN1, ZNF747-DT, SPTBN1, AL008635.1, TAFAZZIN, SON, MIR4449,
TNRC6B, C1QTNF2, CSNK1D, RPS7, EIF2A, VSTM2A-OT1, ZNF165, PYGO1, PAGR1, GAPDHP51, NF1, MIR3178, USP6NL, RPSAP22, MMUT, RFX3, ZNF892, FAM216A, CADPS, PARN, MADD, RN7SL521P, ENSG00000253993, TSPAN17, LRRC14B,
HMGN3, OSBPL8, MIF4GD, ENSG00000238290, GTF2A2, LANCL1, CIBAR1, LOC124904154, Z95114.4, ST6GALNAC2, FBN2, GSK3B-DT, IPO4, ANO6, PDCL, ANAPC7, RAB14, SH3TC1, KAT5, CATSPERB, MIR27A, CRACR2A, BCAR3, TLE6, SYT8,
TNRC6C, UBL7-DT, KIAA0586, SVIP, PCYT1A, WASF3, WASHC2A, RPL7P49, AC007405.3, CLDN7, CSRP1, AC116036.2, IFITM10, PAM16, NOSIP, HNRNPH2, QNG1, POPDC2, RPP14, MCFD2, ENSG00000235911, SCARNA16, ENSG00000255292, EXOC2, KAT7,
ERCC3, LMTK1, AIMP2, ANKRD24, AL161729.1, CDCA7, IFIT5, DNASE1, SETD2, C10orf62, AL034548.1, ZNF420, LOC729732, NSRP1, CT62, MED14, HACD3, MXI1, ANKRD33B, KEAP1, ENSG00000279015, ZNF277, ECHDC2, MRPS16, AL365295.1,
TAS2R5, LONP1, MIS18A, MED28-DT, MIR2113HG, DCTN1, AL132655.2, ABCC10, DOLPP1, TMEM259, SMCR8, TIGD7, ATG12, SAMD3, PRKCG, ENSG00000272407, RPL17P36, RPS2P3, TICRR, ZNF622, AL121580.1, LOC124900339, LINC00862, DBR1, DNAI1,
C2, MIR4767, ENSG00000222744, CBFA2T2, OSBPL7, ENSG00000223473, CARS2, EOLA2, ENSG00000236208, ARHGEF1, AC079305.3, DPF1, CFAP70, CAMSAP1, EP300, NPNT, NFATC2IP, CIPC, PRR14L, SRF, ZNF230, PPHLN1, ENSG00000272662, SPTLC2, CFLAR,
P4HTM, ENSG00000277859, ENSG00000249141, MRPL57, ENSG00000219881, TMEM263, FRAT2, DHX57, ENSG00000253603, NANOS3, ANKDD1A, BAZ2B, WDR45, ZBTB34, AC068831.6, ENSG00000230647, C1orf74, ENTPD5, TAF5L, NUDT19P4, ATP6V1H, BAD, RPL10, RNA5SP219, TBC1D24,
LOC124905166, NPHP3-AS1, HES2, ENSG00000249427, ROR1, FAM151B-DT, IRX1, AC012313.7, TNFRSF19, FOXK2, FGFR1, TFCP2, RPL36AP48, CDK15, ZMYND8, PTPRO, ENSG00000253477, ZNF500, AP004609.3, MIR4492, ENSG00000226522, GRHL1, MBD3L1, ENSG00000280363, SDK2,
VCPKMT, SP7, SQLE-DT, PPP1R42, PCGF2, FAF1, WDR27, ACO1, TRIP10, TFG, DUSP5, MIAT, HRC, GSE1, ZNRF1, TLE1, TUBA3FP, ORMDL2, LINC03023, ENSG00000259115, MIR4787, ZNF236-DT, CDK13, C16orf95, DUSP11,
ATP10D, LOXL1-AS1, ENSG00000248884, AC116312.1, HBS1L, ARL16, XPNPEP3, MOCS2-DT, AC005229.4, MSH6, RRN3, ZNF219, SLC7A11-AS1, ENSG00000231808, ACSF3, IKBKG, IGFL4, STIM2, MAP3K11, SNX33, KLHL6-AS1, SEC61B, ZNF7, ATAD3B, LINC03048,
METRNL, SPIN4, CTF1, AFG1L, MT-TL2, WDR53, CDS2, ATF1, NSFL1C, TNFSF4, RNU6ATAC42P, ENSG00000228814, UBE2N, ENSG00000262728, SGCB, MARCHF6-DT, MAF, PPIA, ATP2A1-AS1, ZNF682, MIR4999, RTEL1, KPNA3, FAM114A2, MFAP3,
GFUS, LOC100289230, ARHGEF38, ENSG00000253810, UBQLN1-AS1, ENSG00000174495, KLRG1, LOC124900561, MPPE1, ENSG00000217801, AL034428.1, BCL9, RNU6-554P, ERVE-5, DAB1, PDZD8, MALSU1, AL035404.2, DIS3L-AS1, EPB41L4B, HSD17B7P2, PPP3R1, FAM117A, ATP5MJ, RPL22L1,
XIRP2, LINC02532, KIF20A, SOCS2, CENPL, ABRAXAS1, POC1A, TPST1, ZNF557, RGS9, LTO1, PARK7P1, RRM2, PHKG1, GALE, LERFS, SAE1, SKAP2, ENSG00000256591, ANAPC5, OSGIN1, PMS2P4, SEPTIN7P9, ZNF785, ENSG00000226864,
MRPL19, DCAKD, ENSG00000228624, RNA5SP494, NCEH1, AC068234.3, SNHG4, ECI1, JMJD6, MAP3K4-AS1, ZCWPW2, ENSG00000228958, EHD1, CEP20, ARHGEF37, GABPB1, LINC01465, PYROXD1, DLX2-DT, ZBTB4, NEDD4L, SP3, RBBP5, TMEM39B, PAK5,
APBB1, POLK, ABHD11, MPV17, PPP1R13B-DT, LINC00454, ADD1, C18orf54, ENSG00000255136, SLC25A35, ROBO1, PRDM5, PLAU, SGCD, SETD4, OCIAD1, AC131235.3, UBL7, SASH1, ENSG00000234281, ZNF408, UQCC1, NPPA, S100PBP, CDK11A,
RRN3P1, ENSG00000250061, LOC124900476, RRAGD, PRPF18, AC120024.1, NOL12, EXOSC5, TPTE2-AS1, ARHGAP42, MCM4, CTNNAL1, MSMO1, EIF2S3, CHRNA7, ANTKMT, AC098850.2, SORBS3, PCBD2, BCS1L, RAP1A, NOCT, AP001781.1, SFT2D1, CCDC39-AS1,
POLB, NEB, BTAF1, ENSG00000275630, VPS35, INAFM1, NOPCHAP1, LINC01303, ALG14, LINC01963, SNAP91, CORO1C, SLC36A1, MXRA7, LOXL2-AS1, RPF2, GABARAPL1, FARS2, FAM81A, ENSG00000275646, METTL13, ENSG00000204860, ENSG00000253086, LHB, LINC02453,
TRAF6, TRO, SMIM20, AC083880.1, PRELID3B, AL365436.2, CRACD, MIR302CHG, ENSG00000225511, G6PD, KCNIP2-AS1, ENSG00000230910, LDHA, REXO2, YAP1, LINC01950, PMP22, ZFAT, ACNATP, SLC39A8, PPP4R3B-DT, GTF2E2, SLC9A1, LCMT1-AS1, RPL21P50,
HOXB5, ENSG00000280161, ENG, PTCD1, RPL13P5, AC015712.7, MIRLET7I, ARHGAP32, YTHDF1, HAUS1, ZMPSTE24, TMEM79, ENSG00000274500, BICRA-AS2, BTBD8, INTS12, RPS6KB1, SLC46A3, AC010504.1, NR2F2, CCN5, ARRB2, AC087672.1, CCT7, ALK,
TRIAP1, ENSG00000226239, CXXC1, ACTB, SLC28A2-AS1, DEPDC1B, VOPP1, ENSG00000213478, WTAP, SSH2, MEF2C, ARGLU1, AC093424.1, STUB1, MST1L, METTL3, HNRNPC, GH1, FRAT1, ENSG00000283619, PLEC, SPRING1, TCEAL7, BATF3, RPS2P46,
POLR1A, ARAP2, KRABD5, INTU, VASH1, LOC105374796, JPT1, PCDHB16, RAC1, ZNF577, NUP205, GYPB, SNX10, PAX3, USP24, PACRG-AS3, CDHR3, ZNF337-AS1, LARP7P1, CFAP210, GRB2, ZFP14, CAPZA1, MPHOSPH10, GSK3A,
DLGAP1-AS6, NABP2, PABPC5, ABHD17B, AMZ2P1, SNRPG, NPHP1, ENSG00000254692, BSN-DT, ENSG00000215464, TMEM243, SFXN4, RPL37A-DT, PPDPF, DOHH, LINC01638, LINC01144, TMEM258, BTD, CDC42EP4, SMARCAL1, ATXN2L, HK2-DT, LINC00471, ENSG00000255105,
CCNI, MMP28, PGAP4, ERH, CBR4, RBAK-RBAKDN, KLLN, LINC00339, TVP23B, INMT, SEC11A, MVK, DCXR, AL031665.2, RNF114, TAOK3, SDC3, TMEM230, PRPF6, SNORD95, ENSG00000273536, CHRM1-AS1, DDHD1-DT, ENSG00000180385, LINC01625,
WDR43, TRBV12-2, PTTG1IP2, ENSG00000236354, FARP2, FOXJ3, VCF1, ZNF579, PAFAH1B2, USP34-DT, MIR5696, BBS5, NAT14, STAMBP, ALLC, PCBP1-AS1, GPR158, PPP1R12A, AL049597.2, PPA1, SNORD65C, ENSG00000257953, VPS8, GSTCD, OAS1,
TJP3, RNU6-709P, MED26, SNRPD3, YIPF3, SNORD2, SCAF11, DMGDH, DTNBP1, STK16, TENM4, SNX24, TNK2, EFCAB5, ENSG00000243024, LINC03011, TEX26-AS2, SPACA9, NAV2, ENSG00000237864, RTBDN, ZFP36L1, NOG, EIF2AK1, MAPK8IP1,
ARHGEF26, ENSG00000223804, ENSG00000224614, OTUD7B, FGF1, KRABD2, TSPAN5, ENSG00000233225, ASXL2, ZNF37A, ENSG00000261427, CIDEB, ENSG00000273297, ENSG00000178882, SRPK2, ATP8B4, CASC3, TP53INP1, METTL18, ENSG00000283352, SYTL2, AC107072.1, TNS3, ENSG00000260443, CFAP298,
UTP6, KLF15, GGT7, SYNE3-AS1, ENSG00000224358, ENSG00000250966, DHX40, AC018814.1, ZNF524, CFAP57, PIAS1, NCKAP5, SLC35B3, AC005540.1, DZIP1, SYCP2, YWHAG, INSYN2A, TRIP12, PRPF40B, WIPI1, EPHA7, CFL2, ENSG00000279114, ZNF213,
ENSG00000235121, NPPB, MIR5188, ENSG00000226355, THAP5, MIR100HG, ZNF322, ENSG00000234699, ERAL1, SERAC1, ANAPC16, ENSG00000235790, NRN1, NGLY1, DDX51, NDRG2, HELZ2, AC245519.1, C1QA, EFNB2, LINC01322, RASGRP4, FABP3, MEIS1, ZNF687,
NAGLU, ACVR1, SLC2A9, C21orf91, AC008083.4, NCOA2, HK2, LINC00486, FIRRM, VHL, TMEM200A, AGT, ERP29, ATAD5, PPP1R12B, MEX3B, HINT2, AC078846.1, RNU6-1031P, TRIP4, SEPTIN2, KRTAP5-AS1, FAAP100, TRMT2A, ELAVL2,
RAB30, RNF20, RPL17, B3GALT5, CAPN14, DTD1, TRAPPC14, KIF16B, ZMYND19, FER1L6-AS1, ARHGEF6, NEK2-DT, DACT3-AS1, ATP5F1A, PAN3, ILRUN, ZNF114, CTSV, SNHG29, FBXO30, RSF1, ABHD17C, ARFGAP1, DCTN2, AC005523.1,
COX20, WDR45B, SPTSSB, AL136146.2, BLOC1S5, EWSR1, SNX29, MASTL, PLCH1, HESX1, ADAMTS17, SLC35E2B, ENSG00000256248, LIAS, LINC01109, TARID, ADAM10, UBXN7, SNORD100, AC022613.2, RBM39, ENSG00000258934, DDOST, MEPCE, EIF3E,
CTPS1, GNA15-DT, ITGB5, ENSG00000233974, USP54, GVQW3, MIR7-3, PHKG2, AC078850.2, SNORD58A, GOSR1, NEK2, MEX3A, CCDC184, STAU2, TRMT61A, RNASEH1-DT, PACC1, ENSG00000228283, THUMPD3-AS1, LOC112267977, KREMEN1, RNU1-100P, NKAIN4, FZD1,
RMND5B, NPAS2, ITPRIP, ERP44, SLC24A3, OXCT1, PRPF3, AC073508.3, UBE2V1, FKBP9, ENSG00000276784, ENSG00000250519, SLC19A2, RPL15, KDELR1, ICA1L, LOC100996660, CDC16, DOLK, OSTM1, PIBF1, MIR345, AC010320.3, ZNFX1, ENSG00000250692,
GRIN2A, LPAR4, UBXN6, ZNF230-DT, FBXO28, ENSG00000279884, AC016526.4, TXNRD2, PCDH7, MIR1205, SMAP1, HSPA4L, ZNF382, ACVR1B, DTL, TM4SF19-AS1, TRUB2, SLC35D1, ECI2-DT, MIR6853, AC073283.2, SOD2, PLSCR4, TIMMDC1, CLNS1A,
ST7-OT4, CYTH1, ADAMTS4, SLC25A5, COPS9, ZSCAN5A, LINC02987, RIPK1, NELFCD, AC005757.1, ENSG00000225138, KIF3C, MIR6090, AC004522.3, RPL38, SNHG15, ENSG00000243766, BX255923.1, DNAJC24, RPS27, DAB2IP, LRRC17, TNFSF15, ENSG00000145979, ZNF486,
POU2F1, RNF103, TBC1D5, ACACB, APPL1, RNU6-813P, HDGF, SLC35F2, SP2, CCDC106, C20orf141, CENPK, CDK2, NIPBL, PKIG, ENSG00000242759, RPS18, ENSG00000223734, ANXA5, PLEKHA5, STK4, GACAT3, FASTKD4, SELENON, KYAT1,
RRS1-DT, AL023881.1, B4GALT3, CHTOP, STON2, MT-TK, LINC02328, LOC105373418, Z93241.1, SLC25A45, NHEJ1, MYORG, RNU5F-4P, MIEN1, ENSG00000163602, REL, RNU6-1, KLHL21, SLC25A4, AP001160.3, MED30, IGLJ5, AC079598.1, ARMH1, MTF2,
ENSG00000224579, RAPGEF4, STXBP1, POM121, RABGGTA, PPP4R3B, AK9, ALDH3A2, SRP54, FIRRE, RAD54L, TBC1D8, ZNF284, ENSG00000259242, CTIF, AC022113.1, CDIN1, DHX29, DCXR-DT, DVL1, ACSS1, TTLL4, HSPB7, NUDT17, ENSG00000259349,
GNPDA1, FLCN, FAM135A, FAM47E, SGCG, BROX, PTP4A2, SDK1-AS1, RHEBL1, AC100778.2, TAF7, MAN1B1-DT, LRRC9, ENSG00000213981, ENSG00000256077, AC114956.1, TMEM165, F12, PPP2R3C, DEPDC1-AS1, CMPK1, HEXIM2-AS2, SIAE, SHMT1, HMBOX1,
EIF4H, ENSG00000186184, CUL4A, ENOPH1, BAZ1B, PIGN, APTR, MAPK8, SRPK3, ENSG00000230337, C11orf58, ACD, DHX15, UQCRB-AS1, RILPL1, SLC25A39, CTNND2, BRSK1, TSPAN4, AGPAT2, AC099811.5, KAT8, PHF21A, AL008628.1, RN7SL525P,
CAPZA2, RTN2, ADO, CLDN14-AS1, ENSG00000267519, AMMECR1, ZNF436-AS1, AC093157.2, RNU6-920P, MARCHF8, AC011518.1, SP6, BORCS7, ZNRD2, FAM47E-STBD1, ENSG00000280406, ENSG00000280744, TOLLIP-DT, CLASP1, ENSG00000276302, CHKA, ZNF561, RAB32, DNAJC25, ENSG00000257920,
ENSG00000270764, LMNB1-DT, AL080276.2, USP1, PGRMC2, HSPBAP1, ENSG00000256861, MTX2, AD000671.3, SERTAD3-AS1, AC006116.9, ADGRL3, EFHD1, ENSG00000279785, RNF10, CHCHD1, CNOT1, SAMD10, COXFA4, TIGD3, ZSCAN16-AS1, C10orf67, STX5-DT, EAF1, ZNF214,
CAPNS1, MSL3P1, DISC1, ARHGEF4, AC084781.1, LINC01409, ENSG00000254610, AC012355.1, NOP10, ENSG00000240759, SMG7, AC067750.1, ATPAF2, ENSG00000188185, ZNF395, CHCHD4, SGSM2, ABCA7, PPAT, SIRT3, CLDND2, PRPF4, DROSHA, AC079336.1, ENSG00000228903,
AP001439.1, AP4B1, ZNF614, ENSG00000242365, AGO4, SGPL1, ISY1, PAAF1, KDM8, ENSG00000248278, GON4L, ACHE, PRDM1, SLC16A11, FRY, PCBP2, ENSG00000224331, TMEM70, ENSG00000231625, CCDC28A-AS1, UQCC3, ENSG00000225938, LINC00680, SLC7A1, WDR89,
PRKAA1, ZHX2, CCT2, ZZEF1, CYP1B1-AS1, MCF2L2, OLFM3, PDZD9, IGF1R, ELMO1-AS1, ATG3, PIP5K1B, MEST, FAM135A-AS1, AFF3, SLC12A9, BNIP1, FHIT, LRIG3-DT, COG1, TRD-AS1, RASSF8-AS1, EMC10, UBE2E2, CD101-AS1,
MRTO4, MUS81, CREB3L4, LANCL2, ENSG00000182625, TBC1D12, ZBTB49, LINC02240, FBXO22, AC004895.1, POP4, MALAT1, RPL7P17, EIF2B4, LAMB1, AC084809.1, TMEM232, GFM1, IGSF11, ARFRP1, ENSG00000260000, MTCH2, ZNF202, ATRN, DNMT3B,
YME1L1, SOAT1, BLCAP, DDX50, LOC101928855, MANBAL, ZNF652, TAGAP-AS1, GINS3, PSRC1, ENSG00000279840, ZBED5-AS1, CTNNA2, AL499627.1, ADGRF5, PUM2, ENSG00000159216, VKORC1, ENSG00000220412, PPP1R35, EFCAB14, AC015909.3, ANXA4, MIGA1, DIAPH2,
MIR6068, GNG12-AS1, RPS16P6, SLC35A4, MIR22HG, HSPB6, LINC01339, TNNC1, SPATA2, HDAC7, THAP2, TRAPPC2, CLIC4, MAPK3, AC087749.2, AMDHD2, CRYZL1, DDX11, DACT1, LOC107986277, MIR190B, MYOM1, SF3B6, DDX39B, GFAP,
IGFBP5, CPT1C, PLPPR1, DACH1, GEMIN2, TRIM22, ANAPC10, SMAD6, SAXO6, ARL4C, ENC1, CDK2AP1, TXNIP, HAS3, CAMK2D, AFDN, ZNF488, TXNL4A, CNOT10, ENSG00000238021, TRIM16L, CEBPZOS, LCDR, SLC7A2, HCCS-DT,
ENSG00000236269, THAP10, MAN1B1, TOMM70, NFE2L2, ENSG00000267699, TPPP, MRFAP1L2, SPEG, LLGL1, COMMD6, PDCD7, SYNJ2BP-COX16, SLC26A10P, SEPTIN7-DT, SNX30, ZNF576, LINC01730, METTL2A, ENSG00000227141, MNT, TPRG1L, RXRB, ENSG00000283208, DIRC3,
HIVEP2, SP4, TTLL5, MRPS11, NDUFAF5, CBFB, AC023906.2, FAM3C, CHMP1B, RPL21, RPL11, SELENOOLP, MIF4GD-DT, FRMD4B, ENSG00000254791, TP53TG5, IFT57, AC010327.5, BMS1, NRIP2, SEMA4G, SEMA3A, ANKRD55-AS1, SLC30A6-DT, C16orf95-DT,
SOCS1, SYMPK, NR4A1, SPATS2L, ENSG00000234927, LAP3, GZF1, AC009133.4, LUZP2, CSMD1, DUSP4, PTN, LRRC45, NRP2, ARRDC3, DHX35, ENSG00000234685, ACBD5, CLCN4, DHRS4-AS1, ENSG00000167807, TMCO4, ENSG00000267261, ENSG00000269921, TRBV20-1,
ENSG00000230955, UGCG, AP001496.2, ENSG00000278966, RBM12, MYBL1, HECW2-AS1, GNE, VKORC1L1, APOOP2, ATXN7L2, LRRFIP1, MYO3B-AS1, AC145285.3, ACAT2, CYP20A1, AL669970.2, ENSG00000259088, ENSG00000254854, ABLIM2, GTF2F2, C4BPB, PCNX1, PRR29, HNRNPA0,
THAP1, RAB22A, AC020659.2, ANKRD17, ZNF274, KLHDC10, KRTAP5-5, UST, RECK, FAR2, ENSG00000225813, UBE2F, PLEKHG4, ENSG00000264031, LSM6, LOC102723896, NUP160, GDF5, CTBP2, SMARCE1, DDX47, RNF223, FGFR4, ENSG00000224680, AC015813.1,
SCFD2, THOC1, M6PR, UNKL, ARHGAP20, CROCCP3, KAZALD1-DT, LOC105372738, PLAAT1, KIAA0930, NDUFA6-DT, IRF2BPL, LNP1, SMIM15, LRP2BP, LY9, CCN1, UQCC6, AC135371.1, SSB, SCN3B, MAPK11, PLA2G15, CCSAP, GSPT1,
CLDN1, RBMS3-AS3, PSME2, NSD1, ENSG00000279212, AC024270.2, SPOPL, MKNK1, RPS19BP1, LRIG3, AC092745.1, ENSG00000205622, PLD6, ITPRIPL2, GPR39, TMEM128, RBM48, COPG2, HACD1, NUP210, ASNSP3, ZMYM2, ARMCX4, ADIPOR2, PLEKHA7,
ZNF680, POFUT3, HSD17B6, ZNF772, PCSK1, AC009271.1, RPL28, FBLIM1, GDAP2, RPS29, SDE2, ENSG00000281311, RPS11, WNT5A, OPRM1, PRICKLE2-AS3, STX4, TMEM109-DT, AC243585.2, FOXO4, MACO1, LRRC14, STAG3L5P, CPT2, ZFAND5,
KCNA3, COA1, CYB5D1, IRGQ, ITPA, RPL26L1, LINC03133, LINC01547, AC011445.2, FAM107B, IKZF1, TGFBR1, ASNSD1, RNA5SP200, TBP, STAM, DUSP6, NSMCE4A, KRT18P17, AP3S1, C1orf53, RPS5P5, MTARC2, CENPO, ZBED11,
HIVEP3, TMEM101, RPL30, ZKSCAN8, AL160411.1, FBXL13, LOC124903629, NECTIN3, ZBTB42, GARIN2, AC099550.1, GLT8D2, CYP46A1, ENSG00000233203, ATXN7L3, TBILA, SNRNP70, AC034102.3, FNDC3B, NT5C2, RRP15, ENSG00000232807, ENSG00000254780, AHCY, CD151,
INSM1, MRPL22, ZC3H14, ENSG00000238166, GCA, RP9P, ENSG00000279781, ZC3H13, SLC39A1, AOPEP, DSN1, SPATA17, DCAF8, ENSG00000226445, LOC101929270, ENSG00000229947, AHNAK, SLCO5A1-AS1, HEATR5A, LZTS2, TMEM17, MYO9B, AIMP1, LOC105371734, NDST4,
EPB41L3, FBXL19, EPHB1, STARD5, LINC02579, VPS25, MYPOP, ZNF503-AS1, FOXP2, AP003306.2, RAB11AP2, LINC01128, TRAPPC4, ENSG00000254271, C1QTNF1-AS1, KCTD11, WDR54, LOC105372165, BPIFB9P, DENND4A, LOC105372558, GUCY1B2, CPB2-AS1, DPM2, FAM240B,
DENND5A, ENSG00000166848, NR2C1, MIR8062, ERI2, AC008026.3, ZNF398, ZNF425, MTREX, ENSG00000182921, ROMO1, AC137894.1, MAP3K10, PIK3R4, LACTB2-AS1, WBP2, IL5, VEPH1, UBE2L3, VMO1, WBP4, PAFAH1B3, IQCK, POMP, CTNNBIP1,
ENSG00000227036, UBB, SLC38A7, TOLLIP, SDCCAG8, ZHX1, ENSG00000225264, MYO19, PITPNC1, ENSG00000279362, NLRP14, PSMD11, TNFRSF17, ENSG00000276528, ENSG00000257488, LINC01270, ITGA3, ENSG00000232504, RPL3, ATP5MGP3, ENSG00000280351, ATP5MF-PTCD1, IFT46, AFG2B, ZNF784,
CYP1A1, LSG1, HPS4, TNFAIP3, EFHB, RPS2, TESMIN, ENSG00000279753, LINC01497, CAPS2, ENSG00000228274, TARBP1, IMPA1, TADA2A, ENSG00000280175, BEST3, SSR1P2, DAGLA, EIF5A, INPP5E, POLA2, CAMKMT, ENSG00000259687, FLAD1, CDC20-DT,
KBTBD11-OT1, ZNF18, EIF4A2, ENSG00000249216, RCBTB2, RALGPS2, AC025370.1, PRPF31, MIR5702, GRIN2B, ZNF56P, LOC105372705, LCMT2, GATC, ZNF599, NMT1, FRMD6, BCLAF1, FOXN3-AS1, RBX1, LRCH4, IKZF2, ENSG00000206145, SLC9A6, PIGP,
FBXO16, ENSG00000280064, POFUT2, GPNMB, ADH5, TTC28-AS1, ENKUR, ANKRD9, AL591167.1, ENSG00000124224, ZBTB37, ENSG00000227014, RFK, KLRK1, RNF227, MET, HMBS, SNHG31, WDR81, CFAP206, NADK2, SEMA3D, AP3M1, ENSG00000261886, UACA,
TUBA4B, TAF4B, ZSCAN12, SPRYD4, ZFAND3, MYCBP2, ENSG00000249673, MEOX1, MAP2K5, ADRM1, ITPR1-DT, PXN-AS1, MIR3126, ENSG00000281348, PRR14, AC092920.1, SLC31A1, RPL13AP20, FBXO21, ZNF790-AS1, TRAF3, ORC6, STAG3, RN7SKP284, FLJ20712,
ZNF394, PEPD, PKD1L2, C1orf21, SNHG12, RAB5C, RNU6-53P, EMC1-AS1, AC092265.1, ANKRD13C, ENSG00000249743, AP001099.1, TOR1B, RAB15, DIS3L2, BX323046.1, RAB11A, DLX1, BBS12, TXNDC12, RNU6-601P, MIR5087, MIR1246, PPP2R5B, PIK3CD,
TYMS, SRGAP3, HS1BP3, HIRIP3, RBBP9, MCM3AP, DRG2, CPNE1, TACR3, LPIN2, OSGIN2, UVRAG, MAD2L2, ENSG00000264772, RNU6-291P, SNORA78, FOXP4, NAPG, USP3, PLEKHA3, THUMPD2, ALAS1, TTN, TWSG1, GTF2I-AS1,
AL139383.1, DYNLL2-DT, MRPS22, ENSG00000260742, WDR11-DT, MYO5C, VPS72, PUS1, TNPO2, TMX3, KANK3, PGAP2, IFTAP, FKBP4, ENSG00000233396, RPL3P11, CFAP58-DT, HSPA2-AS1, ABCC5, PTPRM, ZNF35, SCARNA17, GAL3ST4, ST7-AS1, ABL1,
AC108727.1, MRPL47, AC010198.1, ENSG00000259171, AC026191.1, ENSG00000268889, PRRC1, LRRIQ3, BPGM, R3HCC1L, GGN, RNPC3-DT, SEC61G-DT, FGL2, RIMKLB, NFKB2, SFSWAP, FOCAD-AS1, ENSG00000245750, SMIM18, SKA3, NTHL1, ENSG00000257921, SPTLC1, ZEB2,
PCDH9, SLC25A5-AS1, EXOSC2, DRAXIN, CEBPZ, ATP6V1F, ENSG00000259675, MTPAP, ZNF48, ENSG00000205794, PHIP, ENSG00000268153, ZFP36L2, PLEKHO2, NPEPPSP1, ADAM12, SMIM47, AC022726.2, POLR3E, ATPAF1, RNF38, LBH, MEAF6, MFGE8, DARS1-AS1,
MAGED1, RNU6-35P, CCDC73, AKAP8, ZNF385A, PPM1E, ADAP1, ZNF830, ENSG00000177337, NCKAP5L, ITSN1, ENSG00000218018, SDHAF2, PPBPP2, ESM1, CSTF1, ENSG00000215878, NEU1, SNAPIN, VPS37A, PDCD5, ENSG00000258752, MTO1, MAPK10, TEX2,
DNAJB4, ENSG00000141858, CSAD, DDX27, COG3, NUP43, GDF9, GEN1, POLR3D, CACTIN, PKIB, AC009961.1, CDK5, C11orf98, MIR5688, DOP1A, TRRAP, CDKL5, AC090358.1, TIAL1, MIR4727, NUTM1, ENSG00000271113, SLC2A6, RUSF1,
MRPL14, HAUS4, PRKRA, CDKN1C, ADGRA3, TMED7-TICAM2, RNF111, MYO18B, PWWP2A, TPMT, PUDP, BIRC6, LOC107986951, CXXC5, P3H4, CLK2, LRRN4, NDNF, BTBD9, OSGEPL1-AS1, SUSD4, TMEM41B, ENSG00000264834, MRPS15, RNF149,
NFIX, OTUD6B-AS1, SNORD59A, KDSR-DT, ACTR5, AC010132.4, PRH1, ENSG00000260572, APEX1, AC022201.2, PAF1, GSR, LRRC37A5P, PDIK1L, ENSG00000279283, SGO1, CBR3-AS1, ZWILCH, MTDH, DNAJC14, ENSG00000271855, CA9, AC007036.3, AC091564.2, ENSG00000275161,
EXOC6B, AC117383.1, OTUD6B, PPCDC, CNRIP1, ENSG00000260971, ENSG00000228082, SDAD1, AC011939.2, RPL24P2, TRGV8, DENND1B, RARA-AS1, RNU6-166P, ONECUT2, RAB11B-AS1, AC022596.2, CRYBA2, KDM5C, SECISBP2L, ASS1, GTF2A1-AS1, KTN1, LINC00365, CAV2,
ZNF354B, CIAO2A, FASN, MCHR1, ING2, POU1F1, S100A13, SAT1-DT, MYCBP, LINC01913, TMEM102, ADNP2, LRRC42, FER, GRIA2, TTC4, DCAF5, ENSG00000255606, CHFR, WNT10A, ENSG00000203395, SH3YL1, AC018521.7, FBXL5, SUN2,
MRPL17, CTBP1-DT, AL137009.1, COMMD8, AL023803.3, BTNL12P, PDE8B, ANKUB1, SAYSD1, CCDC86, ARHGEF26-AS1, GTF2H5, RABGEF1, CDC25C, LOC391711, CD300LG, AC019211.1, SHC4, RPS3AP26, AL138812.1, DLST, TGFB2, CKLF, ENSG00000259251, RNU6-841P,
LOC124903031, LINC02259, NETO1, INVS, OGDHL, ZNF2, FAM131B, FENDRR, NRSN2, TRIM59, LOC105369187, AMIGO1, LINC00886, ENSG00000260285, TANGO6, SUPT4H1, IFT74-AS1, TOP6BL, CHSY1, ZNF43, RIMOC1, CECR3, DKK2, MIR9500, AL132712.1,
MIR4503, TSPYL5, ENSG00000272772, TRIM32, VPS13B-DT, ENSG00000214041, AC010319.3, RPL13, PTBP2, ZNF367, AC104461.1, NUMBL, VPS41, ENSG00000248861, ZNF45, NIPSNAP2, LOC388282, XRCC3, TNPO3, PTPN1, AC092422.1, ADAT1, SLC37A3, TUBGCP6, AL606537.1,
RNU6-586P, C9, WDR41, CNOT7, TOX4, CD300LD-AS1, AL133243.2, ENSG00000168852, ENSG00000272277, STMND1, ANKRD53, ZBTB1, CHMP7, ABCB9, DHX58, TBCCD1, YTHDC1, DBF4B, RNY1, GFER, BATF, ZKSCAN4, EEF1A1P25, NUDT4, HEXA-AS1,
POMT1, SNX13, PRRT1, TGOLN2, NRSN2-AS1, MAP3K2, RNU6-565P, UBQLN4, CCNY, ST6GAL2, MIR4268, RNU2-36P, SRD5A3, ENSG00000225205, NT5C3A, MSRB1, ZNF30, NDUFA10, AC007601.2, TCAIM, ENSG00000259943, AC138932.5, ISG20, AC009262.1, RN7SL728P,
ENSG00000261067, MIRLET7IHG, DR1, NR2F6, LOC124900285, C4orf36, ENSG00000225345, AL136309.4, NICOL1, SPC25, COPB2, BUD13, FAM186A, RXFP4, ENSG00000236591, TNPO1, COQ6, FITM1, S100A1, LINC02363, ENSG00000144455, ENSG00000276100, CDK5RAP1, RBBP8NL, SSX2IP,
RPSAP12, RN7SL481P, NELFA, AC069234.4, AARSD1, ENSG00000266794, IMPA2, RPL8P4, GLYAT, LOC124903670, NDUFC2-KCTD14, ENSG00000281656, IFI16, ZNF564, RNU4ATAC11P, FAR1, ENSG00000223797, EIF2AK3-DT, ENSG00000267375, STXBP4, UBC, MIS18BP1, C9orf40, RPL6, AC084781.2,
TXNDC17, HEY1, C6orf47, SFXN2, WDR91, NEUROD4, ANKS6, NDUFA6, NOTCH2P1, PHYHIPL, ZNF300P1, TJP1, HERPUD1, ADGRL1-AS1, HEATR1, MKS1, TBC1D16, GNL3, ENSG00000186301, CMARR, ZNF385C, SEC61G, RIPOR2, SLC25A6, ENSG00000227398,
ENSG00000255469, ENSG00000233547, TMEM106B, CD274, SCMH1, ENSG00000215905, SDHAF3, INTS14, LINC01679, TC2N, ENSG00000236677, LGALSL, ENSG00000256917, RNU6-112P, NMRK1, CLDN5, ZFYVE9, HMGCS1, KMT2E, ENSG00000273299, PIGC, KIAA0825, FAM133B, ENSG00000245330, AC003092.2,
SOCS5, LINC01431, PSMG1, AC243571.2, AF233439.2, ENSG00000254811, DNAJB11, AP2A2, DNAJB14, MUSK, DNPEP, ENSG00000233246, GCFC2, CDC25B, AL109614.1, EIF2B5, ACTN1, HAUS8, RABEPK, AC020765.2, UBIAD1, PCID2, ATP9B, CYFIP2, MRPL12,
CLCN6, CYC1, PSMC3IP, SH3D19, ENSG00000272556, AC079313.2, TGILR, TSFM, MIDEAS-AS1, NAMPT, ZNF321P, AC004908.2, HDAC6, KPTN, ACAD8, PTGER4, EMX1, AL592494.2, HOTAIRM1, PLAGL1, CNTNAP2, ENSG00000233723, CBX5, YAE1, ARPP21,
DVL2, ENSG00000234136, SORL1, KCNQ2, IDUA, ARID5B, CARF, PLCD4, RNPEP, C4orf54, ADD3-AS1, LOC105375635, ALG3, hsa-mir-423, CFAP184, SAP30, ATP6V0B, LRIG2, C12orf56, PANK1-AS1, PAPOLG, PGBD4, RNU7-121P, AL121583.1, SNX27,
CCDC83, HIST1H3B, NUCB1, NFATC4, TBL1X, PSMB4, CHST10, MELK, ENSG00000257139, PTGES3, PKP4, ENSG00000145391, CYGB, BIN3, IFI27L1, RNU11, ECE2, ANGEL1, ENOSF1, SNN, GPC2, KLHL2, ZNF273, ENSG00000232815, STK32B,
MGP, ST6GAL1, PACRG, DGLUCY, PGAM5, CRPPA, ENSG00000267456, CNST, MAT2A, LINC00910, ENTPD2, LINC02018, MRPL27, DBX2, EXTL1, USP8, UBE2CP2, LITAF, FXYD6-AS1, SECISBP2, KRCC1, REXO5, NIBAN2, NTRK2, ENSG00000272980,
MYO15A, RBM4, SPOCD1, RN7SKP9, SDCBP, AL109610.1, ROPN1L, ENSG00000281641, ADAM33, C8orf82, DPP8, GCN1, AKAP9, CLDN3, AL158152.2, LINC02166, ENSG00000236021, ATP6V1G2-DDX39B, PABIR1, TMEM187, NQO1-DT, MPRIP, LOC124904890, ACER2, RPL4

Factor: HDAC3 (histone deacetylase 3)
